Organism: Homo sapiens
Source: Rat Genome Database disease ontology annotations
Evidence codes: EXP inferred from experiment; IAGP association of genotype and phenotype

Genes annotated directly (1):
- BTK (Bruton tyrosine kinase): EXP from CTD; IAGP from ClinVar; IAGP from OMIM; 51 more

Disease: isolated growth hormone deficiency type III
An isolated growth hormone deficiency characterized by dwarfism, variable occurence of hypogammaglobulinemia, and a generally good response to growth hormone therapy that has material basis in mutation in the BTK gene on chromosome Xq22.1.
Identifier: DOID:0060875
Synonyms: congenital IGHD type III; congenital isolated GH deficiency type III; congenital isolated growth hormone deficiency type III; Fleisher syndrome; Growth Hormone Deficiency with Hypogammaglobulinemia; Hypogammaglobulinemia and Isolated Growth Hormone Deficiency, X-Linked
Parent terms: is a isolated growth hormone deficiency; is a X-linked recessive disease; is a agammaglobulinemia
